Set: Dact1
Organism: Homo sapiens
Source: Harmonizome dataset InterPro Predicted Protein Domain Annotations
Set type: protein domain
Association: protein-protein domain associations by sequence similarity to domain signatures
Measurement: association by computational motif search
dishevelled-binding antagonist of beta-catenin 1. The protein encoded by this gene belongs to the dapper family, characterized by the presence of PDZ-binding motif at the C-terminus. It interacts with, and positively regulates dishevelled-mediated signaling pathways during development. Depletion of this mRNA from xenopus embryos resulted in loss of notochord and head structures, and mice lacking this gene died shortly after birth from severe posterior malformations. Alternatively spliced transcript variants have been found for this gene. [provided by RefSeq, Jan 2012] (NCBI Entrez Gene Database, 51339)
Link: https://www.ebi.ac.uk/interpro/entry/IPR024848

Genes (1):
- DACT1 (dishevelled binding antagonist of beta catenin 1)
